GO term: mitochondrial fusion
Species: Candida albicans SC5314
Database: Gene Ontology annotations
Description: Merging of two or more mitochondria within a cell to form a single compartment.
Identifier: GO:0008053
Synonyms: mitochondrion fusion
Parent terms: is a mitochondrion organization; is a organelle fusion
Aspect: biological process
Evidence codes: IBA biological aspect of ancestor

Genes annotated directly (3):
- CAALFM_C504170WA (uncharacterized protein): involved in, IBA
- FZO1 (mitofusin): involved in, IBA
- MGM1: involved in, IBA
